Organism: Rattus norvegicus
Source: Gene Ontology annotations
Aspect: cellular component
Evidence codes: IEA electronic annotation; ISO sequence orthology

Genes annotated directly (3):
- Pard3: part of, ISO
- Pard6a: part of, ISO
- Prkci (protein kinase C, iota): part of, IEA; ISO

GO term: PAR polarity complex
A protein kinase complex that is required for the establishment of a cell polarity axis during the cell division cycle. Binds directly to activated CDC42 GTPase and is required for orchestrating a cellular gradient of CDC42. In S. cerevisiae components are: BEM1, CDC24 and CLA4; from worms to vertebrates it contains a PAR6 protein, PAR3 protein and an atypical PKC.
Identifier: GO:0120157
Synonyms: apical polarity complex
Parent terms: is a serine/threonine protein kinase complex
